Organism: Homo sapiens
Source: Harmonizome dataset DepMap CRISPR Gene Dependency
Set type: cell line
Association: gene-cell line associations by sensitivity of cell line to gene knockdown
Measurement: relative cell proliferation

Genes (224):
KLHL24, LAMP3, CD55, CCDC77, PIGP, PGAP2, CD46, B3GNT5, CEP44, SPPL3, TBC1D31, BRMS1L, SUN5, BPIFB1, ANKLE1, GCNT2, KLHL6, TSPAN14, NECAB3, AP2A1, FBXO33, INSM2, FOXS1, PHF10, FXR1,
RAPGEF5, PIGU, PIGT, WRAP73, DHRS4, PIGA, COMMD7, ATP11B, FLYWCH1, RNF217, SLC35A3, MYBPC3, TMEM174, MIIP, SOX2, ADAM33, PIGM, MTMR6, COCH, AKAP8L, FAM53C, TM9SF1, PIGV, LRRC31, UBE2J1,
RALGAPA1, PDE4A, BPIFA1, SNTA1, REC8, SLC35A2, DNAJC13, STRN3, TESMIN, UGCG, TSSK4, PXMP4, B4GALT3, MAP3K7, COA4, OR2W1, ADCY4, GPAA1, MYLK2, BIRC2, NOL4L, XKR7, TBC1D9B, CNTNAP3, TM9SF2,
KIF22, RAB14, PCM1, BPIFA2, BNIP3, SLC35D1, KLF1, C9orf85, PIGO, RAD54L2, ZFP41, RAD23A, CPNE6, PARN, ARHGEF17, PIGC, HSPA13, FAM120A, MAST1, PIGY, KXD1, VPS26A, NOTCH3, SSBP4, ISYNA1,
SUGP2, KIF24, CELF1, PUM1, NRDC, SSTR1, OR6A2, CLDN11, USP30, COX8A, PHF2, GFM2, KIAA1143, TENT4B, ARMC10, ALX4, DTX1, DERL2, CEP295, DHRS1, TIMM17A, GRIK5, OR10H5, DEFB118, PIGS,
GAB1, MCCC1, JTB, TRIM49D1, DOCK6, ALDOB, GALNT4, SPECC1L, CAMSAP2, DIP2B, PRDM1, NGRN, HECTD1, ANO8, C14orf119, HNRNPF, SLC11A2, SLC5A5, CXCL1, DTD2, REXO2, SLC25A28, HAPLN4, TP53I11, SKOR1,
CORO2A, DHRS4L2, EPS15, MTIF2, HEATR6, HOXA9, MEF2B, CBLN3, DCAF15, MTMR9, DDRGK1, DNAL4, CDK5RAP3, NKX2-8, ARMH1, MAP3K3, DUSP15, UGDH, EGFR, HIP1R, DYDC1, P2RY6, KLF7, AP1M2, ASCL5,
NHERF2, SLC44A3, RAB35, CAB39, LCE3E, MAPRE1, AKAP6, ERBB3, YTHDF2, GOLGA6B, PDE12, ERMAP, CDIN1, UFSP1, DNASE2, C19orf38, LRRIQ4, REM1, CYB5B, TMEM53, EXOC4, CPT1A, MDH2, HVCN1, POLE3,
ARHGAP21, TTC22, GORASP2, PXDNL, TRAF2, TMEM161A, SACK1D, CDC25C, USP24, LDLR, LMOD1, MAG, TRIP13, UBA6, HERC4, BIRC6, VPS50, OR6S1, MRPL44, RB1CC1, LTB4R2, CYP4F22, SSH2, CCP110

Gene list: KYSE140
Esophageal Squamous Cell Carcinoma cell line (Cancer Dependency Map)
Link: https://depmap.org/portal/cell_line/ACH-000823
